Regulon: ERF1 binding targets
Species: Arabidopsis thaliana
Database: Plant Cistrome DAP-seq (O'Malley et al. 2016)
Family: AP2EREBP
Product: ethylene response factor 1
GEO sample: GSM1925083
Assay: DAP-seq on native, methylated leaf genomic DNA
Peaks: 854
Target rule: peak summit from 1,000 bp upstream to 200 bp downstream of the gene start

Genes with a peak near their start (345):
AAK6, ABCA1, ABI5, ACD11, ACR11, ADF11, AGL43, AGO2, AGO3, AHG2, AK-LYS1, ALKBH2, alpha-ADR, AMP1, AOX1A, APR2, AT1G03106, AT1G03540, AT1G04445, AT1G04770, AT1G04930, AT1G04945, AT1G04990, AT1G06840, AT1G07615,
AT1G09160, AT1G10980, AT1G11540, AT1G11630, AT1G11640, AT1G11930, AT1G12030, AT1G13610, AT1G14205, AT1G15125, AT1G15825, AT1G16445, AT1G16870, AT1G18680, AT1G19230, AT1G19680, AT1G20290, AT1G23390, AT1G24040, AT1G24050, AT1G27050, AT1G27420, AT1G32420, AT1G33250, AT1G33350,
AT1G44224, AT1G47497, AT1G48750, AT1G51370, AT1G51550, AT1G53430, AT1G53780, AT1G53785, AT1G55880, AT1G55890, AT1G56130, AT1G56140, AT1G56180, AT1G56220, AT1G62181, AT1G65230, AT1G67430, AT1G70581, AT1G70750, AT1G71140, AT1G72070, AT1G72740, AT1G74050, AT1G75000, AT1G77530,
AT1G77550, AT1G77570, AT1G78910, AT1G79915, AT1G80170, AT1G80750, AT2G01023, AT2G02061, AT2G08986, AT2G13440, AT2G17442, AT2G18900, AT2G20360, AT2G23060, AT2G23540, AT2G23672, AT2G24060, AT2G28460, AT2G31018, AT2G31920, AT2G32600, AT2G33845, AT2G33847, AT2G34530, AT2G34970,
AT2G35450, AT2G35460, AT2G35920, AT2G36130, AT2G36340, AT2G37000, AT2G37870, AT2G39580, AT2G40760, AT2G41020, AT2G41225, AT2G41705, AT2G42770, AT2G42780, AT2G45920, AT3G01705, AT3G02790, AT3G04650, AT3G04721, AT3G05570, AT3G05937, AT3G07115, AT3G07120, AT3G08630, AT3G08640,
AT3G09060, AT3G09585, AT3G10750, AT3G13800, AT3G14740, AT3G15251, AT3G15350, AT3G16990, AT3G22530, AT3G26130, AT3G26580, AT3G26700, AT3G28330, AT3G28956, AT3G28958, AT3G29300, AT3G45880, AT3G51450, AT3G52765, AT3G52860, AT3G53580, AT3G54630, AT3G55680, AT3G55690, AT3G58600,
AT3G58610, AT3G60200, AT3G60410, AT3G62710, AT4G00585, AT4G00590, AT4G02200, AT4G09160, AT4G13720, AT4G14170, AT4G14226, AT4G15980, AT4G16748, AT4G18300, AT4G24175, AT4G26600, AT4G26950, AT4G26990, AT4G28564, AT4G28652, AT4G30780, AT4G30872, AT4G31010, AT4G31350, AT4G32250,
AT4G37110, AT4G38030, AT4G38040, AT4G38932, AT4G39230, AT4G39235, AT5G01175, AT5G02450, AT5G02815, AT5G02960, AT5G06210, AT5G08050, AT5G08055, AT5G08770, AT5G08780, AT5G09890, AT5G18740, AT5G19050, AT5G19900, AT5G20370, AT5G23610, AT5G26330, AT5G27390, AT5G27400, AT5G27410,
AT5G27715, AT5G41760, AT5G41765, AT5G41770, AT5G43960, AT5G44220, AT5G53895, AT5G54550, AT5G54940, AT5G55580, AT5G56670, AT5G60030, AT5G64320, AT5G65550, AT5G66816, AT5G67170, AT5G67290, AT5G67430, ATGSTF13, ATL63, ATRER1C1, ATRPAC42, B73, BSK4, CaS,
CAT5, CDKC2, CIPK26, CIPK7, CLH1, COBL2, COL5, CPNIFS, CRCK2, CSLB01, CSLE1, CYCD5;1, CYP89A3, DEAR2, DI21, DL1E, E2F3, ECT11, EIF2, ELF7, ELO3, ELP2, ENODL18, ENODL7, EPS1,
EXO70B2, EXO84B, FC1, FCA, FHY1, FOLT1, FRI, FTRA1, GEM, GIK, GLDH, GLT1, GSL1, HKL1, HMA5, HTB11, HVA22K, HY5, ICK3, IMD3, IMPL1, IPP2, KEA2, LACS6, LBD11,
LEW3, LPA3, LST8-1, LSU3, MAML-4, MEE15, MIR158a, MS5, MSL6, MSRA5, NAF1, NRPC1, NTRA, ORP1A, OTP43, PDE331, PGM, Phox4, PIN1, PME3, PP2-B1, PR4, PRD1, PRS3, PYL13,
PYL7, RAD54, RARE1, RBL1, RH36, RHA3A, RHB1A, RIC7, RIN4, RMF, RPL3B, RPS15AD, RSW10, SDG4, SGR9, SHW1, SIGF, SIR, SKOR, SKS2, SLP1, SMP2, SPPL5, SYNC1, SYP42,
Tic20-I, TIL1, TLP11, TMN7, TOM22-V, TOM5, TOM7-2, TRM25, TRM82, UBC28, UBC32, UBP7, UPL1, WPP3, WRKY24, XT1, XTH13, XXT4, ZF3, ZFP8
